GO term: magnesium ion transport
Species: Candida albicans SC5314
Database: Gene Ontology annotations
Description: The directed movement of magnesium (Mg) ions into, out of or within a cell, or between cells, by means of some agent such as a transporter or pore.
Identifier: GO:0015693
Parent terms: is a metal ion transport
Child terms with annotated genes: magnesium ion transmembrane transport (5)
Aspect: biological process
Evidence codes: IBA biological aspect of ancestor; IEA electronic annotation

Genes annotated directly (2):
- CAALFM_C204750WA (uncharacterized protein): acts upstream of or within, IEA | involved in, IBA
- CAALFM_C210720CA (uncharacterized protein): acts upstream of or within, IEA | involved in, IBA

Further genes annotated to more specific terms (5):
ALR1, CAALFM_C400820WA, CAALFM_C602150CA, MNR2, MRS2
